Compound: CHEMBL260994
Species: Homo sapiens
Database: Probes & Drugs

Targets (10):
- ADRA1A (adrenoceptor alpha 1A): biochemical pActivity 7.38
- ADRA1B (adrenoceptor alpha 1B): biochemical pActivity 7.38
- ADRA1D (adrenoceptor alpha 1D): biochemical pActivity 7.38
- DRD1 (dopamine receptor D1): biochemical pActivity 5.62
- DRD2 (dopamine receptor D2): biochemical pActivity 6.02
- HTR1A (5-hydroxytryptamine receptor 1A): biochemical pActivity 5.75
- HTR2A (5-hydroxytryptamine receptor 2A): biochemical pActivity 7.76
- HTR2C (5-hydroxytryptamine receptor 2C): biochemical pActivity 6.16
- HTR6 (5-hydroxytryptamine receptor 6): biochemical pActivity 6.24
- HTR7 (5-hydroxytryptamine receptor 7): cellular pActivity 8.78
